Gene list: COV504 OVARY
Species: Homo sapiens
Database: Enrichr library Cancer Cell Line Encyclopedia
Set type: genes highly expressed in a cancer cell line relative to other lines
Resource: https://portals.broadinstitute.org/ccle/home

Genes (76):
ZNF471, EMCN, LOC100506272, CDO1, LOC100129098, IDO1, EPB41L4A-DT, ECSCR, SHISA3, PTPRB, ZFP28, CCN6, TMEM100, SFTA1P, LOC100288198, ZNF781, ADGRG2, JMJD6, LOC100506236, PCDHGA1, SMR3A, SPON1, CLDN16, SOX17, LVRN,
RARRES2, LOC100507579, SMOC2, ZNF300P1, WNT7A, C1QTNF2, WFDC11, CD1D, CCNA1, TMEM88, NPTX2, PDE7B, CXCL6, LOC646576, LEMD1, ADAMTS9-AS1, LOC400655, SIM1, RNF212, BAIAP2, NTNG1, CDH5, CALB1, LGR6, AJAP1,
FAM107A, ZNF540, PDPN, SMR3B, EYA2, ZNF404, EFCAB5, CRLF1, WBP2, RNF213, FGF18, SIAH3, C15orf62, LHX1, LOC100507564, EMX2, PDE1C, SLCO6A1, LOC387895, ADCYAP1, C6orf52, SCN1B, VN1R5, XK, MAL,
LOC284080
